# Smooth muscle cell, Nerve

Organism: Mus musculus
Source: CellMarker 2.0
Tissue: Nerve
Condition: normal

Marker genes (1):
- Pln (phospholamban): experiment (PMID 34586065)

Cell Ontology: CL:0000192
Papers: Profiling sensory neuron microenvironment after peripheral and central axon injury reveals key pathways for neural repair. eLife 2021 (PMID 34586065)
